isopentenyl-diphosphate delta-isomerase activity
Candidozyma auris, Gene Ontology annotations

Catalysis of the reaction: isopentenyl diphosphate = dimethylallyl diphosphate.

Identifier: GO:0004452
Synonyms: isopentenyl-diphosphate D-isomerase activity
Parent terms: is a intramolecular oxidoreductase activity, transposing C=C bonds
Aspect: molecular function
Evidence codes: IEA electronic annotation

Genes annotated directly (1):
- CJI97_001183: enables, IEA
